Organism: Homo sapiens
Source: TFLink, small- and large-scale evidence (part 1 of 4)

Targets (13444):
A1BG, A2ML1, AAAS, AACS, AADACL3, AADAT, AAGAB, AAK1, AAMDC, AAMP, AANAT, AAR2, AARD, AARS1, AARS2, AARSD1, AASDH, AASDHPPT, AASS, AATF, ABAT, ABCA13, ABCA2, ABCA3, ABCA4,
ABCA5, ABCA7, ABCB10, ABCB6, ABCB7, ABCB8, ABCB9, ABCC1, ABCC10, ABCC3, ABCC4, ABCC5, ABCD1, ABCD3, ABCD4, ABCE1, ABCF1, ABCF2, ABCF3, ABCG1, ABCG2, ABCG4, ABHD1, ABHD10, ABHD11,
ABHD12, ABHD13, ABHD14A, ABHD14A-ACY1, ABHD14B, ABHD15, ABHD16A, ABHD17A, ABHD17B, ABHD17C, ABHD18, ABHD2, ABHD3, ABHD4, ABHD5, ABHD6, ABHD8, ABI1, ABI2, ABITRAM, ABL1, ABL2, ABLIM1, ABLIM2, ABR,
ABRACL, ABRAXAS1, ABRAXAS2, ABT1, ABTB1, ABTB2, ABTB3, ACAA1, ACAA2, ACACA, ACACB, ACAD10, ACAD11, ACAD8, ACAD9, ACADM, ACADS, ACADSB, ACADVL, ACAP1, ACAP2, ACAP3, ACAT1, ACAT2, ACBD3,
ACBD4, ACBD5, ACBD7, ACCS, ACD, ACE, ACER2, ACER3, ACHE, ACIN1, ACKR2, ACLY, ACO1, ACO2, ACOT1, ACOT11, ACOT13, ACOT2, ACOT4, ACOT7, ACOT8, ACOT9, ACOX1, ACOX2, ACOX3,
ACOXL, ACP1, ACP2, ACP5, ACP6, ACP7, ACRBP, ACSF2, ACSF3, ACSL1, ACSL3, ACSL4, ACSL5, ACSL6, ACSM3, ACSM5, ACSS1, ACSS2, ACSS3, ACTA2, ACTB, ACTG1, ACTL6A, ACTL6B, ACTL8,
ACTMAP, ACTN1, ACTN2, ACTN3, ACTN4, ACTR10, ACTR1A, ACTR1B, ACTR2, ACTR3, ACTR3B, ACTR3C, ACTR5, ACTR6, ACTR8, ACVR1, ACVR1B, ACVR1C, ACVR2A, ACVR2B, ACVRL1, ACY1, ACYP1, ACYP2, ADA,
ADA2, ADAM10, ADAM11, ADAM15, ADAM17, ADAM18, ADAM19, ADAM22, ADAM33, ADAM8, ADAM9, ADAMTS1, ADAMTS10, ADAMTS14, ADAMTS15, ADAMTS17, ADAMTS19, ADAMTS3, ADAMTS4, ADAMTS6, ADAMTS7, ADAMTS9, ADAMTSL3, ADAMTSL4, ADAMTSL5,
ADAP1, ADAP2, ADAR, ADARB1, ADARB2, ADAT1, ADAT2, ADAT3, ADCK1, ADCK2, ADCK5, ADCY10, ADCY3, ADCY4, ADCY6, ADCY7, ADCY9, ADCYAP1, ADD1, ADD2, ADD3, ADGRA2, ADGRA3, ADGRB1, ADGRB2,
ADGRB3, ADGRD1, ADGRD2, ADGRE2, ADGRE3, ADGRE5, ADGRF1, ADGRF3, ADGRG1, ADGRG5, ADGRG6, ADGRL1, ADGRL2, ADGRV1, ADH5, ADHFE1, ADIPOQ, ADIPOR1, ADIPOR2, ADIRF, ADISSP, ADK, ADM, ADM2, ADNP,
ADNP2, ADO, ADORA1, ADORA2A, ADORA3, ADPGK, ADPRH, ADPRHL1, ADPRM, ADPRS, ADRA2B, ADRA2C, ADRB1, ADRM1, ADSL, ADSS1, ADSS2, ADTRP, AEBP1, AEBP2, AEN, AFAP1, AFDN, AFF1, AFF3,
AFF4, AFG1L, AFG2A, AFG2B, AFG3L2, AFMID, AFTPH, AGA, AGAP1, AGAP3, AGBL2, AGBL3, AGBL5, AGFG1, AGFG2, AGGF1, AGK, AGL, AGMAT, AGO1, AGO2, AGO3, AGO4, AGPAT1, AGPAT2,
AGPAT3, AGPAT4, AGPAT5, AGPS, AGR2, AGRN, AGRP, AGTPBP1, AGTR1, AGTRAP, AHCTF1, AHCY, AHCYL1, AHCYL2, AHDC1, AHI1, AHNAK, AHNAK2, AHR, AHRR, AHSA1, AHSA2P, AIDA, AIF1, AIF1L,
AIFM1, AIFM2, AIFM3, AIG1, AIMP1, AIMP2, AIP, AIRE, AIRIM, AJUBA, AK1, AK2, AK3, AK4, AK6, AK7, AK8, AK9, AKAP1, AKAP10, AKAP11, AKAP12, AKAP13, AKAP17A, AKAP19,
AKAP3, AKAP7, AKAP8, AKAP8L, AKAP9, AKIP1, AKIRIN1, AKIRIN2, AKNA, AKR1A1, AKR1B1, AKR1C1, AKR1D1, AKR1E2, AKR7A2, AKT1, AKT1S1, AKT2, AKT3, AKTIP, ALAD, ALAS1, ALAS2, ALCAM, ALDH16A1,
ALDH18A1, ALDH1A2, ALDH1B1, ALDH1L2, ALDH2, ALDH3A2, ALDH3B1, ALDH3B2, ALDH4A1, ALDH5A1, ALDH6A1, ALDH7A1, ALDH8A1, ALDH9A1, ALDOA, ALDOC, ALG1, ALG10, ALG10B, ALG11, ALG12, ALG13, ALG14, ALG1L2, ALG2,
ALG3, ALG5, ALG6, ALG8, ALG9, ALKBH1, ALKBH2, ALKBH3, ALKBH4, ALKBH5, ALKBH6, ALKBH7, ALKBH8, ALMS1, ALOX12, ALOX12B, ALOX15, ALOX5, ALOXE3, ALPK1, ALPK3, ALPL, ALS2, ALS2CL, ALX3,
ALX4, ALYREF, AMACR, AMBRA1, AMD1, AMDHD1, AMDHD2, AMER1, AMFR, AMHR2, AMIGO1, AMIGO2, AMIGO3, AMMECR1, AMMECR1L, AMN, AMN1, AMOTL1, AMOTL2, AMPD2, AMPD3, AMZ1, AMZ2, ANAPC1, ANAPC10,
ANAPC11, ANAPC13, ANAPC15, ANAPC16, ANAPC2, ANAPC4, ANAPC5, ANAPC7, ANG, ANGEL1, ANGEL2, ANGPT1, ANGPTL4, ANGPTL6, ANGPTL8, ANK1, ANK3, ANKAR, ANKDD1A, ANKEF1, ANKFN1, ANKFY1, ANKH, ANKHD1, ANKHD1-EIF4EBP3,
ANKIB1, ANKLE1, ANKLE2, ANKMY1, ANKMY2, ANKRA2, ANKRD10, ANKRD11, ANKRD12, ANKRD13A, ANKRD13B, ANKRD13C, ANKRD13C-DT, ANKRD13D, ANKRD16, ANKRD17, ANKRD18A, ANKRD18B, ANKRD2, ANKRD20A2P, ANKRD20A4P, ANKRD23, ANKRD24, ANKRD26, ANKRD27,
ANKRD28, ANKRD29, ANKRD31, ANKRD33, ANKRD33B, ANKRD34A, ANKRD35, ANKRD36, ANKRD36B, ANKRD36C, ANKRD37, ANKRD39, ANKRD40, ANKRD42, ANKRD44, ANKRD45, ANKRD46, ANKRD49, ANKRD50, ANKRD52, ANKRD53, ANKRD54, ANKRD6, ANKRD62, ANKRD63,
ANKRD7, ANKRD9, ANKS1A, ANKS1B, ANKS3, ANKS6, ANKZF1, ANLN, ANO1, ANO10, ANO4, ANO5, ANO6, ANO7, ANO8, ANO9, ANOS1, ANP32A, ANP32B, ANP32E, ANPEP, ANTKMT, ANTXR1, ANTXR2, ANXA11,
ANXA2, ANXA2R, ANXA3, ANXA4, ANXA5, ANXA6, ANXA7, ANXA9, AOC1, AOPEP, AP1AR, AP1B1, AP1G1, AP1G2, AP1M1, AP1M2, AP1S1, AP1S2, AP1S3, AP2A1, AP2A2, AP2B1, AP2M1, AP2S1, AP3B1,
AP3B2, AP3D1, AP3M1, AP3M2, AP3S1, AP3S2, AP4B1, AP4E1, AP4M1, AP4S1, AP5B1, AP5M1, AP5S1, AP5Z1, APAF1, APBA2, APBA3, APBB1, APBB2, APBB3, APC, APC2, APCDD1, APCDD1L, APEH,
APEX1, APEX2, APH1A, APH1B, API5, APIP, APLF, APLN, APLNR, APLP1, APLP2, APMAP, APOBEC3B, APOBEC3C, APOBEC3D, APOBEC3F, APOBEC3G, APOBR, APOC1, APOC3, APOC4, APOE, APOL1, APOL2, APOL4,
APOLD1, APOM, APOO, APOOL, APP, APPBP2, APPL1, APPL2, APRT, APTX, AQP10, AQP11, AQP3, AQP6, AQP7, AQR, AR, ARAF, ARAP1, ARAP2, ARAP3, ARB2A, ARC, ARCN1, AREG,
AREL1, ARF1, ARF3, ARF4, ARF5, ARF6, ARFGAP1, ARFGAP2, ARFGAP3, ARFGEF1, ARFGEF2, ARFGEF3, ARFIP1, ARFIP2, ARFRP1, ARG2, ARGLU1, ARHGAP1, ARHGAP10, ARHGAP11A, ARHGAP11B, ARHGAP12, ARHGAP15, ARHGAP17, ARHGAP18,
ARHGAP19, ARHGAP20, ARHGAP21, ARHGAP22, ARHGAP24, ARHGAP25, ARHGAP26, ARHGAP27, ARHGAP28, ARHGAP29, ARHGAP31, ARHGAP32, ARHGAP33, ARHGAP35, ARHGAP36, ARHGAP4, ARHGAP42, ARHGAP44, ARHGAP45, ARHGAP5, ARHGAP6, ARHGAP8, ARHGAP9, ARHGDIA, ARHGDIB,
ARHGDIG, ARHGEF1, ARHGEF10, ARHGEF11, ARHGEF12, ARHGEF16, ARHGEF17, ARHGEF18, ARHGEF19, ARHGEF2, ARHGEF25, ARHGEF26, ARHGEF3, ARHGEF33, ARHGEF37, ARHGEF38, ARHGEF39, ARHGEF4, ARHGEF40, ARHGEF6, ARHGEF7, ARHGEF9, ARID1A, ARID1B, ARID2,
ARID3A, ARID3B, ARID3C, ARID4A, ARID4B, ARID5A, ARID5B, ARIH1, ARIH2, ARIH2OS, ARK2C, ARK2N, ARL1, ARL10, ARL11, ARL13B, ARL14EP, ARL15, ARL16, ARL2, ARL2-SNX15, ARL2BP, ARL3, ARL4A, ARL4C,
ARL4D, ARL5A, ARL5B, ARL6, ARL6IP1, ARL6IP4, ARL6IP5, ARL6IP6, ARL8A, ARL8B, ARMC1, ARMC10, ARMC2, ARMC3, ARMC5, ARMC6, ARMC7, ARMC8, ARMC9, ARMCX1, ARMCX2, ARMCX3, ARMCX5, ARMCX6, ARMH1,
ARMH3, ARMH4, ARNT, ARNT2, ARPC1A, ARPC1B, ARPC2, ARPC3, ARPC4, ARPC4-TTLL3, ARPC5, ARPC5L, ARPIN, ARPIN-AP3S2, ARPP19, ARRB1, ARRB2, ARRDC1, ARRDC2, ARRDC3, ARRDC4, ARSA, ARSD, ARSG, ARSK,
ART3, ART5, ARTN, ARV1, ARVCF, ASAH1, ASAH2B, ASAP1, ASAP2, ASAP3, ASB1, ASB11, ASB13, ASB2, ASB3, ASB6, ASB7, ASB8, ASB9, ASCC1, ASCC2, ASCC3, ASCL1, ASDURF, ASF1A,
ASF1B, ASGR1, ASH1L, ASH2L, ASIC1, ASIC4, ASL, ASMTL, ASNS, ASNSD1, ASPDH, ASPH, ASPHD1, ASPHD2, ASPM, ASPNAT, ASPSCR1, ASRGL1, ASS1, ASTE1, ASTN2, ASXL1, ASXL2, ATAD1, ATAD2,
ATAD2B, ATAD3A, ATAD3B, ATAD3C, ATAD5, ATAT1, ATE1, ATF1, ATF2, ATF3, ATF4, ATF5, ATF6, ATF6B, ATF7, ATF7-NPFF, ATF7IP, ATF7IP2, ATG10, ATG101, ATG12, ATG13, ATG14, ATG16L1, ATG16L2,
ATG2A, ATG2B, ATG3, ATG4A, ATG4B, ATG4C, ATG4D, ATG5, ATG7, ATG9A, ATIC, ATL1, ATL2, ATL3, ATM, ATMIN, ATN1, ATOH8, ATOSA, ATOSB, ATOX1, ATP10D, ATP11A, ATP11B, ATP11C,
ATP12A, ATP13A1, ATP13A2, ATP13A3, ATP13A4, ATP1A1, ATP1A3, ATP1A4, ATP1B1, ATP1B2, ATP1B3, ATP23, ATP2A1, ATP2A2, ATP2A3, ATP2B1, ATP2B4, ATP2C1, ATP2C2, ATP5F1A, ATP5F1B, ATP5F1C, ATP5F1D, ATP5F1E, ATP5IF1,
ATP5MC1, ATP5MC2, ATP5MC3, ATP5ME, ATP5MF, ATP5MF-PTCD1, ATP5MG, ATP5MJ, ATP5MK, ATP5PB, ATP5PD, ATP5PF, ATP5PO, ATP6AP1, ATP6AP1L, ATP6AP2, ATP6V0A1, ATP6V0A2, ATP6V0B, ATP6V0C, ATP6V0D1, ATP6V0E1, ATP6V0E2, ATP6V1A, ATP6V1B1,
ATP6V1B2, ATP6V1C1, ATP6V1C2, ATP6V1D, ATP6V1E1, ATP6V1E2, ATP6V1F, ATP6V1G1, ATP6V1G2, ATP6V1G2-DDX39B, ATP6V1H, ATP7A, ATP7B, ATP8A1, ATP8B1, ATP8B2, ATP8B3, ATP9B, ATPAF1, ATPAF2, ATPSCKMT, ATR, ATRAID, ATRIP, ATRN,
ATRX, ATXN1, ATXN10, ATXN1L, ATXN2, ATXN2L, ATXN3, ATXN7, ATXN7L1, ATXN7L3, ATXN7L3B, AUH, AUNIP, AUP1, AURKA, AURKAIP1, AURKB, AVEN, AVL9, AVPI1, AVPR1B, AXDND1, AXIN1, AXIN2, AXL,
AZI2, AZIN1, AZIN2, B2M, B3GALNT1, B3GALNT2, B3GALT5, B3GALT6, B3GAT3, B3GLCT, B3GNT2, B3GNT3, B3GNT4, B3GNT5, B3GNT8, B3GNT9, B4GALNT1, B4GALNT3, B4GALNT4, B4GALT1, B4GALT2, B4GALT3, B4GALT4, B4GALT5, B4GALT6,
B4GALT7, B4GAT1, B9D1, B9D2, BABAM1, BABAM2, BACE1, BACE2, BACH1, BACH2, BAD, BAG1, BAG2, BAG3, BAG4, BAG5, BAG6, BAHCC1, BAHD1, BAIAP2, BAIAP2L1, BAIAP3, BAK1, BAMBI, BANF1,
BANP, BAP1, BAP18, BARD1, BARHL1, BARX2, BATF, BATF2, BAX, BAZ1A, BAZ1B, BAZ2A, BAZ2B, BBC3, BBIP1, BBLN, BBOF1, BBS1, BBS10, BBS12, BBS2, BBS4, BBS5, BBS7, BBS9,
BBX, BCAM, BCAN, BCAP29, BCAP31, BCAR1, BCAR3, BCAS2, BCAS3, BCAS4, BCAT1, BCAT2, BCCIP, BCDIN3D, BCKDHA, BCKDHB, BCKDK, BCL10, BCL11A, BCL11B, BCL2, BCL2L1, BCL2L11, BCL2L12, BCL2L13,
BCL2L2, BCL3, BCL6, BCL6B, BCL7A, BCL7B, BCL7C, BCL9, BCL9L, BCLAF1, BCOR, BCORL1, BCR, BCS1L, BDH1, BDKRB2, BDP1, BEAN1, BECN1, BECN2, BEGAIN, BEND3, BEND6, BEND7, BEST1,
BET1, BET1L, BEX3, BEX4, BEX5, BFAR, BFSP1, BHLHE40, BHLHE41, BICD1, BICD2, BICDL1, BICDL2, BICRA, BICRAL, BID, BIK, BIN1, BIN3, BIRC2, BIRC3, BIRC5, BIRC6, BIVM, BKGD,
BLCAP, BLM, BLMH, BLNK, BLOC1S1, BLOC1S2, BLOC1S3, BLOC1S4, BLOC1S5, BLOC1S5-TXNDC5, BLOC1S6, BLTP1, BLTP2, BLTP3A, BLTP3B, BLVRA, BLVRB, BLZF1, BMAL1, BMAL2, BMERB1, BMF, BMI1, BMP1, BMP2K,
BMP4, BMP6, BMP7, BMP8A, BMP8B, BMPER, BMPR1A, BMPR1B, BMPR2, BMS1, BNIP1, BNIP2, BNIP3, BNIP3L, BNIPL, BOD1, BOD1L1, BOK, BOLA1, BOLA3, BOP1, BORA, BORCS5, BORCS7, BORCS7-ASMT,
BORCS8, BPGM, BPHL, BPI, BPIFA2, BPIFB1, BPIFB2, BPNT1, BPNT2, BPTF, BRAF, BRAP, BRAT1, BRCA1, BRCA2, BRCC3, BRD1, BRD10, BRD2, BRD3, BRD3OS, BRD4, BRD7, BRD8, BRD9,
BRDT, BRF1, BRF2, BRI3, BRI3BP, BRINP2, BRINP3, BRIP1, BRIX1, BRK1, BRME1, BRMS1, BRMS1L, BROX, BRPF1, BRPF3, BRSK1, BRSK2, BRWD1, BRWD3, BSCL2, BSDC1, BSG, BSN, BST2,
BTAF1, BTBD1, BTBD10, BTBD19, BTBD2, BTBD3, BTBD7, BTBD8, BTBD9, BTC, BTD, BTF3, BTF3L4, BTG1, BTG2, BTG3, BTK, BTN2A1, BTN2A2, BTN3A2, BTNL9, BTRC, BUB1, BUB1B, BUB3,
BUD13, BUD23, BUD31, BYSL, BZW1, BZW2, C10orf105, C10orf143, C10orf67, C11orf21, C11orf24, C11orf52, C11orf65, C11orf68, C11orf71, C11orf91, C11orf96, C11orf98, C12orf43, C12orf56, C12orf57, C12orf60, C12orf76, C14orf119, C14orf132,
C14orf39, C14orf93, C15orf40, C15orf61, C16orf46, C16orf86, C16orf89, C16orf90, C16orf95, C16orf96, C17orf100, C17orf113, C17orf58, C17orf67, C17orf75, C18orf21, C18orf32, C18orf54, C19orf12, C19orf25, C19orf33, C19orf38, C19orf44, C19orf47, C19orf48P,
C19orf53, C19orf67, C19orf73, C19orf81, C19orf84, C1D, C1GALT1, C1GALT1C1, C1GALT1C1L, C1orf116, C1orf122, C1orf159, C1orf167, C1orf174, C1orf198, C1orf21, C1orf210, C1orf216, C1orf35, C1orf50, C1orf52, C1orf53, C1orf56, C1orf74, C1orf87,
C1QA, C1QBP, C1QL1, C1QL4, C1QTNF12, C1QTNF4, C1QTNF5, C1QTNF6, C1RL, C2, C20orf204, C20orf96, C21orf58, C21orf91, C22orf23, C22orf39, C22orf46P, C2CD2, C2CD2L, C2CD3, C2CD4C, C2CD5, C2orf15, C2orf42, C2orf68,
C2orf69, C2orf76, C2orf78, C2orf81, C2orf92, C3, C3orf18, C3orf38, C3orf52, C3orf62, C3orf70, C3orf80, C3orf86P, C4BPB, C4orf33, C4orf36, C4orf46, C4orf50, C5AR2, C5orf15, C5orf22, C5orf24, C5orf34, C5orf58, C5orf63,
C6orf120, C6orf132, C6orf136, C6orf141, C6orf15, C6orf47, C6orf52, C6orf62, C7orf25, C8G, C8orf33, C8orf44, C8orf48, C8orf58, C8orf76, C8orf82, C8orf88, C9, C9orf40, C9orf43, C9orf50, C9orf72, C9orf78, C9orf85, CA10,
CA11, CA12, CA13, CA2, CA3, CA4, CA5B, CA8, CAAP1, CAB39, CAB39L, CABIN1, CABLES1, CABLES2, CABP1, CABP2, CABYR, CACFD1, CACHD1, CACNA1A, CACNA1C, CACNA1D, CACNA1E, CACNA1F, CACNA1G,
CACNA1H, CACNA1I, CACNA1S, CACNA2D1, CACNA2D2, CACNA2D4, CACNB1, CACNB2, CACNB3, CACNG1, CACNG7, CACTIN, CACUL1, CACYBP, CAD, CADM1, CADM2, CADM4, CADPS2, CAGE1, CALB1, CALCOCO1, CALCOCO2, CALCR, CALD1,
CALHM2, CALM1, CALM2, CALM3, CALML5, CALN1, CALR, CALR3, CALU, CAMK1, CAMK1D, CAMK2B, CAMK2D, CAMK2G, CAMK2N1, CAMK2N2, CAMKK1, CAMKK2, CAMKMT, CAMKV, CAMLG, CAMSAP1, CAMSAP2, CAMSAP3, CAMTA1,
CAMTA2, CAND1, CAND2, CANT1, CANX, CAP1, CAP2, CAPG, CAPN1, CAPN10, CAPN11, CAPN12, CAPN14, CAPN15, CAPN5, CAPN7, CAPN8, CAPNS1, CAPRIN1, CAPRIN2, CAPS2, CAPZA1, CAPZA2, CAPZB, CARD10,
CARD11, CARD14, CARD19, CARD8, CARD9, CARF, CARHSP1, CARINH, CARM1, CARMIL1, CARMIL2, CARMIL3, CARNMT1, CARNS1, CARS1, CARS2, CASC3, CASD1, CASK, CASKIN1, CASKIN2, CASP10, CASP2, CASP3, CASP6,
CASP7, CASP8, CASP9, CAST, CASTOR1, CASTOR2, CASTOR3P, CASZ1, CAT, CATSPER1, CATSPERD, CATSPERG, CATSPERQ, CATSPERZ, CAV1, CAV2, CAVIN1, CAVIN3, CBARP, CBFA2T2, CBFA2T3, CBFB, CBL, CBLB, CBLC,
CBLL1, CBLN1, CBLN3, CBR1, CBR3, CBR4, CBX1, CBX2, CBX3, CBX4, CBX5, CBX6, CBX7, CBX8, CBY1, CC2D1A, CC2D1B, CC2D2B, CCAR1, CCAR2, CCDC102B, CCDC106, CCDC107, CCDC112, CCDC116,
CCDC117, CCDC12, CCDC120, CCDC121, CCDC122, CCDC124, CCDC125, CCDC126, CCDC127, CCDC134, CCDC136, CCDC137, CCDC138, CCDC14, CCDC142, CCDC144NL, CCDC146, CCDC148, CCDC15, CCDC150, CCDC152, CCDC157, CCDC159, CCDC163, CCDC167,
CCDC169, CCDC171, CCDC174, CCDC175, CCDC18, CCDC181, CCDC183, CCDC184, CCDC186, CCDC187, CCDC191, CCDC194, CCDC22, CCDC24, CCDC25, CCDC27, CCDC28A, CCDC28A-AS1, CCDC28B, CCDC3, CCDC30, CCDC32, CCDC33, CCDC34, CCDC38,
CCDC39, CCDC40, CCDC42, CCDC43, CCDC47, CCDC51, CCDC57, CCDC59, CCDC6, CCDC61, CCDC62, CCDC63, CCDC66, CCDC68, CCDC69, CCDC7, CCDC71, CCDC71L, CCDC74A, CCDC74B, CCDC77, CCDC78, CCDC8, CCDC80, CCDC82,
CCDC83, CCDC85C, CCDC86, CCDC87, CCDC88A, CCDC88B, CCDC88C, CCDC9, CCDC90B, CCDC91, CCDC92, CCDC93, CCDC97, CCDC9B, CCHCR1, CCK, CCL5, CCM2, CCM2L, CCN1, CCN2, CCN5, CCN6, CCNA2, CCNB1,
CCNB1IP1, CCNB2, CCNC, CCND1, CCND2, CCND3, CCNDBP1, CCNE1, CCNE2, CCNF, CCNG1, CCNG2, CCNH, CCNI, CCNJ, CCNJL, CCNK, CCNL1, CCNL2, CCNO, CCNQ, CCNT1, CCNT2, CCNY, CCNYL1,
CCP110, CCPG1, CCR6, CCRL2, CCS, CCSAP, CCSER1, CCSER2, CCT2, CCT3, CCT4, CCT5, CCT6A, CCT6B, CCT7, CCT8, CCZ1, CCZ1B, CD109, CD151, CD164, CD164L2, CD19, CD22, CD24,
CD274, CD276, CD2AP, CD2BP2, CD300LD, CD300LG, CD320, CD33, CD40, CD44, CD46, CD47, CD52, CD55, CD58, CD59, CD63, CD68, CD70, CD72, CD74, CD81, CD82, CD83, CD9,
CD99, CD99L2, CDA, CDADC1, CDAN1, CDC123, CDC14A, CDC14B, CDC16, CDC20, CDC20B, CDC23, CDC25A, CDC25B, CDC25C, CDC26, CDC27, CDC34, CDC37, CDC37L1, CDC40, CDC42, CDC42BPA, CDC42BPB, CDC42BPG,
CDC42EP1, CDC42EP2, CDC42EP4, CDC42SE1, CDC42SE2, CDC45, CDC50A, CDC50B, CDC5L, CDC6, CDC7, CDC73, CDCA2, CDCA3, CDCA4, CDCA5, CDCA7, CDCA7L, CDCA8, CDCP1, CDH1, CDH15, CDH18, CDH2, CDH24,
CDH3, CDHR1, CDHR2, CDHR3, CDIN1, CDIP1, CDIPT, CDK1, CDK10, CDK11A, CDK11B, CDK12, CDK13, CDK14, CDK15, CDK16, CDK17, CDK18, CDK19, CDK2, CDK20, CDK2AP1, CDK2AP2, CDK4, CDK5,
CDK5R1, CDK5RAP1, CDK5RAP2, CDK5RAP3, CDK6, CDK7, CDK8, CDK9, CDKAL1, CDKL1, CDKL2, CDKL3, CDKL5, CDKN1A, CDKN1B, CDKN1C, CDKN2A, CDKN2AIP, CDKN2B, CDKN2C, CDKN2D, CDKN3, CDNF, CDON, CDPF1,
CDR2, CDR2L, CDS1, CDS2, CDT1, CDV3, CDYL, CEACAM20, CEACAM21, CEBPA, CEBPB, CEBPD, CEBPG, CEBPZ, CEBPZOS, CELA2B, CELA3B, CELF1, CELF2, CELF4, CELF6, CELSR2, CELSR3, CEMIP2, CEMP1,
CENATAC, CEND1, CENPA, CENPB, CENPBD1P, CENPC, CENPE, CENPF, CENPH, CENPI, CENPK, CENPL, CENPM, CENPN, CENPO, CENPP, CENPQ, CENPS, CENPS-CORT, CENPT, CENPU, CENPV, CENPW, CENPX, CEP104,
CEP112, CEP120, CEP128, CEP131, CEP135, CEP15, CEP152, CEP162, CEP164, CEP170, CEP170B, CEP19, CEP192, CEP20, CEP250, CEP290, CEP295, CEP350, CEP41, CEP43, CEP44, CEP55, CEP57, CEP57L1, CEP63,
CEP68, CEP70, CEP72, CEP76, CEP78, CEP83, CEP85, CEP85L, CEP89, CEP95, CEP97, CEPT1, CERCAM, CERK, CERKL, CERS1, CERS2, CERS4, CERS5, CERS6, CERT1, CES2, CES3, CES4A, CES5A,
CETN2, CETN3, CFAP100, CFAP119, CFAP144, CFAP157, CFAP161, CFAP184, CFAP20, CFAP206, CFAP20DC, CFAP210, CFAP221, CFAP251, CFAP263, CFAP276, CFAP298, CFAP298-TCP10L, CFAP299, CFAP300, CFAP36, CFAP410, CFAP418, CFAP43, CFAP45,
CFAP46, CFAP52, CFAP54, CFAP57, CFAP58, CFAP61, CFAP65, CFAP68, CFAP69, CFAP70, CFAP73, CFAP74, CFAP90, CFAP92, CFAP96, CFAP97, CFAP99, CFB, CFD, CFDP1, CFL1, CFL2, CFLAR, CFP, CGAS,
CGB1, CGB2, CGB7, CGGBP1, CGN, CGNL1, CGRRF1, CHAC1, CHAC2, CHAF1A, CHAF1B, CHAMP1, CHCHD1, CHCHD10, CHCHD2, CHCHD3, CHCHD4, CHCHD5, CHCHD6, CHCHD7, CHCT1, CHD1, CHD1L, CHD2, CHD3,
CHD4, CHD6, CHD7, CHD8, CHD9, CHDH, CHEK1, CHEK2, CHERP, CHFR, CHGB, CHI3L1, CHI3L2, CHIC1, CHIC2, CHID1, CHIT1, CHKA, CHKB, CHKB-CPT1B, CHLSN, CHM, CHML, CHMP1A, CHMP1B,
CHMP2A, CHMP2B, CHMP3, CHMP4A, CHMP4B, CHMP4C, CHMP5, CHMP6, CHMP7, CHN1, CHN2, CHODL, CHORDC1, CHP1, CHP2, CHPF, CHPF2, CHPT1, CHRAC1, CHRD, CHRDL1, CHRM3, CHRNA1, CHRNA5, CHRNA7,
CHRNB1, CHRNB4, CHRND, CHRNG, CHST10, CHST11, CHST12, CHST14, CHST15, CHST2, CHST6, CHST7, CHST8, CHSY1, CHSY3, CHTF18, CHTF8, CHTOP, CHUK, CHURC1, CHURC1-FNTB, CIAO1, CIAO2A, CIAO2B, CIAO3,
CIAPIN1, CIART, CIB1, CIB2, CIBAR1, CIC, CIITA, CILK1, CIMAP1B, CIMAP3, CIMIP1, CIMIP5, CIMIP6, CINP, CIP2A, CIPC, CIRBP, CIRSR, CISD1, CISD2, CISD3, CISH, CIT, CITED1, CITED2,
CITED4, CIZ1, CKAP2, CKAP2L, CKAP5, CKB, CKLF, CKLF-CMTM1, CKM, CKS1B, CKS2, CLASP1, CLASP2, CLASRP, CLBA1, CLCC1, CLCF1, CLCN1, CLCN2, CLCN3, CLCN4, CLCN5, CLCN6, CLCN7, CLCNKA,
CLCNKB, CLDN12, CLDN16, CLDN23, CLDN3, CLDN4, CLDN6, CLDN7, CLDND1, CLDND2, CLEC11A, CLEC16A, CLEC20A, CLGN, CLHC1, CLIC1, CLIC4, CLINT1, CLIP1, CLIP2, CLIP4, CLK1, CLK2, CLK3, CLK4,
CLMB, CLN3, CLN5, CLN6, CLN8, CLNS1A, CLOCK, CLP1, CLPB, CLPP, CLPS, CLPSL2, CLPTM1, CLPTM1L, CLPX, CLSPN, CLSTN1, CLSTN3, CLTA, CLTB, CLTC, CLTCL1, CLU, CLUH, CLUL1,
CLYBL, CMAS, CMBL, CMC1, CMC2, CMC4, CMIP, CMKLR2, CMPK1, CMPK2, CMSS1, CMTM2, CMTM3, CMTM4, CMTM6, CMTM7, CMTM8, CMTR1, CMTR2, CNBD2, CNBP, CNDP1, CNDP2, CNEP1R1, CNGA1,
CNGA3, CNGA4, CNGB1, CNIH1, CNIH2, CNIH3, CNIH4, CNKSR1, CNKSR3, CNN1, CNN2, CNNM2, CNNM3, CNNM4, CNOT1, CNOT10, CNOT11, CNOT12, CNOT2, CNOT3, CNOT4, CNOT6, CNOT6L, CNOT7, CNOT8,
CNOT9, CNP, CNPPD1, CNPY1, CNPY2, CNPY3, CNPY4, CNR1, CNRIP1, CNST, CNTD1, CNTLN, CNTN2, CNTN5, CNTNAP2, CNTRL, CNTROB, COA1, COA3, COA4, COA5, COA6, COA7, COA8, COASY,
COBL, COBLL1, COCH, COG1, COG2, COG3, COG4, COG5, COG6, COG7, COG8, COIL, COL11A2, COL12A1, COL13A1, COL15A1, COL16A1, COL17A1, COL18A1, COL19A1, COL1A1, COL22A1, COL25A1, COL27A1, COL2A1,
COL4A2, COL4A3, COL4A4, COL4A5, COL4A6, COL5A1, COL5A3, COL6A1, COL6A2, COL8A1, COL9A2, COL9A3, COLEC11, COLGALT1, COLGALT2, COMMD1, COMMD10, COMMD2, COMMD3, COMMD3-BMI1, COMMD4, COMMD5, COMMD6, COMMD7, COMMD8,
COMMD9, COMT, COMTD1, COP1, COPA, COPB1, COPB2, COPE, COPG1, COPG2, COPRS, COPS2, COPS3, COPS4, COPS5, COPS6, COPS7A, COPS7B, COPS8, COPS9, COPZ1, COPZ2, COQ10A, COQ10B, COQ2,
COQ3, COQ4, COQ5, COQ6, COQ7, COQ8A, COQ8B, COQ9, CORO1A, CORO1B, CORO1C, CORO2A, CORO2B, CORO6, CORO7, CORO7-PAM16, COTL1, COX10, COX11, COX14, COX15, COX16, COX17, COX18, COX19,
COX20, COX4I1, COX5A, COX5B, COX6A1, COX6B1, COX6C, COX7A2, COX7A2L, COX7B, COX7C, COX8A, COXFA4, COXFA4L3, CPA1, CPA4, CPA5, CPAMD8, CPAP, CPB1, CPD, CPE, CPEB1, CPEB2, CPEB3,
CPEB4, CPED1, CPLANE2, CPLX1, CPLX2, CPM, CPNE1, CPNE2, CPNE3, CPNE7, CPNE8, CPNE9, CPOX, CPPED1, CPQ, CPS1, CPSF1, CPSF2, CPSF3, CPSF4, CPSF6, CPSF7, CPT1A, CPT1C, CPT2,
CPTP, CPVL, CPXM1, CPZ, CR1, CR1L, CR2, CRABP2, CRACD, CRACDL, CRACR2A, CRACR2B, CRADD, CRAMP1, CRAT, CRB2, CRB3, CRBN, CRCP, CREB1, CREB3, CREB3L1, CREB3L2, CREB3L4, CREB5,
CREBBP, CREBL2, CREBRF, CREBZF, CREG1, CREG2, CRELD1, CRELD2, CREM, CRHR1, CRIM1, CRIP1, CRIP2, CRIP3, CRIPAK, CRIPT, CRIPTO, CRISPLD1, CRISPLD2, CRK, CRKL, CRLF1, CRLF3, CRLS1, CRNKL1,
CROT, CRPPA, CRTAP, CRTC1, CRTC2, CRTC3, CRY1, CRY2, CRYBG1, CRYBG2, CRYBG3, CRYL1, CRYM, CRYZ, CRYZL1, CS, CSAD, CSAG1, CSDE1, CSE1L, CSF1, CSF2RB, CSF3R, CSGALNACT1, CSGALNACT2,
CSHL1, CSK, CSKMT, CSNK1A1, CSNK1D, CSNK1E, CSNK1G1, CSNK1G2, CSNK1G3, CSNK2A1, CSNK2A2, CSNK2B, CSPG5, CSPP1, CSRNP1, CSRNP2, CSRP1, CSRP2, CST3, CSTA, CSTB, CSTF1, CSTF2, CSTF2T, CSTF3,
CSTPP1, CT45A1, CT55, CT62, CTBP1, CTBP2, CTBS, CTC1, CTCF, CTCFL, CTDNEP1, CTDP1, CTDSP1, CTDSP2, CTDSPL, CTDSPL2, CTF1, CTH, CTHRC1, CTIF, CTNNA1, CTNNA2, CTNNAL1, CTNNB1, CTNNBIP1,
CTNNBL1, CTNND1, CTNND2, CTNS, CTPS1, CTPS2, CTR9, CTRB2, CTRL, CTSA, CTSB, CTSC, CTSD, CTSF, CTSH, CTSL, CTSS, CTSV, CTSZ, CTTN, CTTNBP2, CTTNBP2NL, CTU1, CTU2, CTXN1,
CUEDC1, CUEDC2, CUL1, CUL2, CUL3, CUL4A, CUL4B, CUL5, CUL7, CUL9, CUTA, CUTC, CUX1, CWC15, CWC22, CWC25, CWC27, CWF19L1, CWF19L2, CX3CL1, CXADR, CXCL1, CXCL14, CXCL16, CXCL2,
CXCL3, CXCL6, CXCR4, CXorf38, CXorf58, CXorf65, CXXC1, CXXC4, CXXC5, CYB561, CYB561A3, CYB561D1, CYB561D2, CYB5A, CYB5B, CYB5D1, CYB5D2, CYB5R1, CYB5R2, CYB5R3, CYB5R4, CYB5R5, CYBA, CYBC1, CYBRD1,
CYC1, CYCS, CYFIP1, CYFIP2, CYGB, CYLD, CYP17A1, CYP1A1, CYP1B1, CYP20A1, CYP21A2, CYP24A1, CYP26B1, CYP27A1, CYP27B1, CYP2E1, CYP2F1, CYP2J2, CYP2R1, CYP2S1, CYP2U1, CYP39A1, CYP3A5, CYP46A1, CYP4A11,
CYP4B1, CYP4F11, CYP4V2, CYP51A1, CYREN, CYRIA, CYRIB, CYSRT1, CYSTM1, CYTH1, CYTH2, CYTH3, CZIB, D2HGDH, DAAM1, DAB1, DAB2, DAB2IP, DACH1, DACT3, DAD1, DAG1, DAGLA, DAGLB, DALRD3,
DAND5, DAP, DAP3, DAPK1, DAPK2, DAPK3, DARS1, DARS2, DAXX, DAZAP1, DAZAP2, DBF4, DBF4B, DBI, DBN1, DBNDD1, DBNDD2, DBNL, DBP, DBR1, DBT, DCAF1, DCAF10, DCAF11, DCAF12,
DCAF13, DCAF15, DCAF16, DCAF17, DCAF4, DCAF5, DCAF6, DCAF7, DCAF8, DCAKD, DCBLD1, DCBLD2, DCDC2, DCDC2C, DCHS2, DCK, DCLK1, DCLK2, DCLRE1A, DCLRE1B, DCLRE1C, DCP1A, DCP1B, DCP2, DCPH1,
DCPS, DCTD, DCTN1, DCTN2, DCTN3, DCTN4, DCTN5, DCTN6, DCTPP1, DCUN1D1, DCUN1D2, DCUN1D3, DCUN1D4, DCUN1D5, DCXR, DDA1, DDAH1, DDAH2, DDB1, DDB2, DDC, DDHD1, DDHD2, DDI2, DDIAS,
DDIT3, DDIT4, DDN, DDOST, DDR1, DDR2, DDRGK1, DDX1, DDX10, DDX11, DDX17, DDX18, DDX19A, DDX19B, DDX21, DDX23, DDX24, DDX25, DDX27, DDX31, DDX39A, DDX39B, DDX3X, DDX4, DDX41,
DDX42, DDX43, DDX46, DDX47, DDX49, DDX5, DDX50, DDX51, DDX52, DDX54, DDX55, DDX56, DDX59, DDX6, DDX60L, DEAF1, DECR1, DECR2, DEDD, DEDD2, DEF6, DEF8, DEFB133, DEGS1, DEGS2,
DEK, DELE1, DEMA1, DENND10, DENND11, DENND1A, DENND1B, DENND1C, DENND2A, DENND2B, DENND2C, DENND2D, DENND3, DENND4A, DENND4B, DENND4C, DENND5A, DENND5B, DENND6A, DENND6B, DENR, DEPDC1, DEPDC1B, DEPDC4, DEPDC5,
DEPDC7, DEPP1, DEPTOR, DERA, DERL1, DERL2, DERL3, DERPC, DESI1, DESI2, DET1, DEUP1, DEXI, DFFA, DFFB, DGAT1, DGAT2, DGCR2, DGCR6L, DGCR8, DGKA, DGKD, DGKE, DGKG, DGKH,
DGKQ, DGKZ, DGLUCY, DGUOK, DHCR24, DHCR7, DHDDS, DHDH, DHFR, DHFR2, DHH, DHODH, DHPS, DHRS1, DHRS11, DHRS12, DHRS13, DHRS2, DHRS3, DHRS4, DHRS4L2, DHRS7, DHRS7B, DHRSX, DHTKD1,
DHX15, DHX16, DHX29, DHX30, DHX32, DHX33, DHX34, DHX35, DHX36, DHX37, DHX38, DHX40, DHX57, DHX58, DHX8, DHX9, DIABLO, DIAPH1, DIAPH3, DICER1, DIDO1, DIMT1, DIO2, DIP2A, DIP2B,
DIPK1A, DIPK1B, DIPK2A, DIRAS1, DIS3, DIS3L, DIS3L2, DISC1, DISP1, DISP2, DISP3, DIXDC1, DKC1, DKK1, DKK3, DKKL1, DLAT, DLC1, DLD, DLEU1, DLEU7, DLG1, DLG2, DLG3, DLG4,
DLG5, DLGAP2, DLGAP3, DLGAP4, DLGAP5, DLK1, DLK2, DLL1, DLL3, DLL4, DLST, DLX1, DLX2, DLX3, DLX4, DLX5, DMAC2, DMAC2L, DMAP1, DMBX1, DMC1, DMD, DMGDH, DMKN, DMPK,
DMRTA1, DMRTA2, DMRTB1, DMRTC2, DMTF1, DMWD, DMXL1, DMXL2, DNA2, DNAAF1, DNAAF10, DNAAF11, DNAAF19, DNAAF2, DNAAF3, DNAAF4, DNAAF5, DNAAF6, DNAAF8, DNAAF9, DNAH10, DNAH11, DNAH12, DNAH14, DNAH17,
DNAH2, DNAH3, DNAH5, DNAH7, DNAH8, DNAI1, DNAI4, DNAI7, DNAJA1, DNAJA2, DNAJA3, DNAJA4, DNAJB1, DNAJB11, DNAJB12, DNAJB14, DNAJB2, DNAJB4, DNAJB5, DNAJB6, DNAJB9, DNAJC1, DNAJC10, DNAJC11, DNAJC12,
DNAJC13, DNAJC14, DNAJC16, DNAJC17, DNAJC18, DNAJC19, DNAJC2, DNAJC21, DNAJC22, DNAJC24, DNAJC25, DNAJC25-GNG10, DNAJC27, DNAJC28, DNAJC3, DNAJC30, DNAJC4, DNAJC5, DNAJC6, DNAJC7, DNAJC8, DNAJC9, DNAL1, DNAL4, DNALI1,
DNASE1, DNASE1L1, DNASE1L2, DNASE2, DND1, DNLZ, DNM1, DNM1L, DNM2, DNM3, DNMBP, DNMT1, DNMT3A, DNMT3B, DNPEP, DNPH1, DNTTIP1, DNTTIP2, DOC2A, DOCK1, DOCK10, DOCK11, DOCK2, DOCK4, DOCK5,
DOCK6, DOCK7, DOCK8, DOCK9, DOHH, DOK1, DOK2, DOK3, DOK4, DOLK, DOLPP1, DONSON, DOP1A, DOP1B, DORIP1, DOT1L, DPAGT1, DPCD, DPEP1, DPEP2, DPEP2NB, DPF1, DPF2, DPF3, DPH1,
DPH2, DPH3, DPH5, DPH6, DPH7, DPM1, DPM2, DPM3, DPP3, DPP7, DPP8, DPP9, DPY19L1, DPY19L3, DPY19L4, DPY30, DPYD, DPYS, DPYSL2, DPYSL3, DPYSL5, DR1, DRAM1, DRAM2, DRAP1,
DRAXIN, DRC10, DRC3, DRC4, DRC7, DRC8, DRC9, DRG1, DRG2, DROSHA, DSC2, DSCAML1, DSCC1, DSCR4, DSCR8, DSE, DSEL, DSG2, DSN1, DSP, DST, DSTN, DSTYK, DTD1, DTD2,
DTL, DTNA, DTNB, DTNBP1, DTWD1, DTWD2, DTX1, DTX2, DTX3L, DTX4, DTYMK, DUOX1, DUOX2, DUOXA2, DUS1L, DUS2, DUS3L, DUS4L, DUSP1, DUSP10, DUSP11, DUSP12, DUSP13B, DUSP14, DUSP15,
DUSP16, DUSP18, DUSP19, DUSP2, DUSP22, DUSP23, DUSP28, DUSP3, DUSP4, DUSP5, DUSP6, DUSP7, DUSP8, DUSP9, DUT, DVL1, DVL2, DVL3, DXO, DYM, DYNC1H1, DYNC1I1, DYNC1I2, DYNC1LI1, DYNC1LI2,
DYNC2H1, DYNC2I1, DYNC2I2, DYNC2LI1, DYNLL1, DYNLL2, DYNLRB1, DYNLRB2, DYNLT1, DYNLT2, DYNLT2B, DYNLT3, DYNLT4, DYRK1A, DYRK1B, DYRK2, DYRK3, DYRK4, DYSF, DZANK1, DZIP1L, DZIP3, E2F1, E2F2, E2F3,
E2F4, E2F5, E2F6, E2F7, E2F8, E4F1, EAF1, EAF2, EAPP, EARS2, EBAG9, EBF1, EBF2, EBF4, EBNA1BP2, EBP, EBPL, ECD, ECE1, ECE2, ECEL1, ECH1, ECHDC1, ECHDC2, ECHDC3,
ECI1, ECI2, ECM1, ECPAS, ECSCR, ECSIT, ECT2, ECT2L, EDA, EDARADD, EDC3, EDC4, EDEM1, EDEM2, EDEM3, EDF1, EDN1, EDN2, EDRF1, EEA1, EED, EEF1A1, EEF1A2, EEF1AKMT1, EEF1AKMT2,
EEF1AKMT3, EEF1AKMT4, EEF1AKMT4-ECE2, EEF1B2, EEF1D, EEF1E1, EEF1E1-BLOC1S5, EEF1G, EEF2, EEF2K, EEF2KMT, EEFSEC, EEIG1, EEIG2, EEPD1, EFCAB10, EFCAB11, EFCAB12, EFCAB13, EFCAB14, EFCAB5, EFCAB6, EFCAB7, EFCAB9, EFCC1,
EFEMP1, EFEMP2, EFHB, EFHC1, EFHC2, EFHD1, EFHD2, EFL1, EFNA1, EFNA3, EFNA4, EFNB1, EFNB2, EFR3A, EFR3B, EFTUD2, EGFL7, EGFLAM, EGLN1, EGLN2, EGLN3, EGR1, EGR3, EHBP1, EHBP1L1

Transcription factor: NELFE (negative elongation factor complex member E)
